multicellular organismal response to stress
Macaca mulatta, Gene Ontology annotations

Any process that results in a change in state or activity of a multicellular organism (in terms of movement, secretion, enzyme production, gene expression, etc.) as a result of a stimulus indicating the organism is under stress. The stress is usually, but not necessarily, exogenous (e.g. temperature, humidity, ionizing radiation).

Identifier: GO:0033555
Parent terms: is a response to stress; is a multicellular organismal process
Child terms with annotated genes: fear response (8); response to pain (11); general adaptation syndrome (4)
Aspect: biological process
Evidence codes: IEA electronic annotation

Genes annotated directly (1):
- NOS1 (nitric oxide synthase 1): involved in, IEA

Further genes annotated to more specific terms (22):
A0A5F7ZY49, AKT1, CRHR1, DEAF1, GRIN2B, HTR1A, HTR2C, LPAR5, MAPK8IP2, MDK, MRGPRX2, MTOR, PRKCG, SCN10A, SCN11A, SCN3A, SLC45A4, TAAR4, THBS4, TMEM45B, UCN, UCN2
